# L-homocysteine catabolic process

Organism: Rattus norvegicus
Source: Gene Ontology annotations
Aspect: biological process
Evidence codes: IBA biological aspect of ancestor; IDA direct assay; IEA electronic annotation; ISO sequence orthology; ISS sequence or structural similarity

The chemical reactions and pathways resulting in the breakdown of L-homocysteine, the amino acid alpha-amino-gamma-mercaptobutanoic acid.

Genes annotated directly (3):
- Blmh (bleomycin hydrolase): involved in, IBA
- Cbs (cystathionine beta synthase): involved in, IDA PMID:12198128; ISS; IEA; ISO
- Mtrr (5-methyltetrahydrofolate-homocysteine methyltransferase reductase): involved in, ISO

Identifier: GO:0043418
Synonyms: homocysteine breakdown; homocysteine catabolism; homocysteine degradation
Parent terms: is a sulfur amino acid catabolic process; is a amino acid catabolic process; is a homocysteine metabolic process; is a non-proteinogenic amino acid catabolic process
